P-type divalent copper transporter activity
Mus musculus, Gene Ontology annotations

Enables the transfer of a solute or solutes from one side of a membrane to the other according to the reaction: ATP + H2O + Cu2+(in) = ADP + phosphate + Cu2+(out).

Identifier: GO:0043682
Parent terms: is a copper ion transmembrane transporter activity; is a P-type ion transporter activity; is a ATPase-coupled monoatomic cation transmembrane transporter activity
Aspect: molecular function
Evidence codes: ISO sequence orthology

Genes annotated directly (1):
- Atp7b (ATPase, copper transporting, beta polypeptide): enables, ISO
